# TG(22:0/22:5(4Z,7Z,10Z,13Z,16Z)/18:3(9Z,12Z,15Z))

Organism: Homo sapiens
Source: Harmonizome dataset HMDB Metabolites of Enzymes
Set type: metabolite
Association: protein-metabolite associations by manual literature curation
Measurement: association by literature curation

Genes (34):
APOA1 APOA4 APOA5 APOB APOC3 APOE CD36 CEL CES1 CETP CPT1A CPT1B CPT2 DGAT1 DGAT2 LIPA LIPC LIPE LIPF LIPG LPL MGLL MOGAT1 MOGAT2 MOGAT3
MTTP P4HB PLB1 PNLIP PNLIPRP1 PNLIPRP2 PNPLA3 PNPLA4 SLC27A1

Link: http://www.hmdb.ca/metabolites/HMDB46824
